Organism: Rattus norvegicus
Source: Rat Genome Database disease ontology annotations
Evidence codes: ISO sequence orthology

Genes annotated directly (3):
- Itgb4 (integrin subunit beta 4): ISO from ClinVar PMID:11328943
- Krt14 (keratin 14): ISO from OMIM; ISO from ClinVar PMID:11710919
- Krt5 (keratin 5): ISO from ClinVar PMID:16098032

Disease: epidermolysis bullosa simplex 1C
An epidermolysis bullosa simplex that is characterized by skin blistering that begins anytime between childhood and adulthood and is usually limited to the hands and feet and that has material basis in heterozygous mutation in the keratin-14 gene (KRT14) on chromosome 17q21.
Identifier: DOID:0080510
Synonyms: Acral Form EBS; EBS1C; Epidermolysis Bullosa of Hands and Feet; epidermolysis bullosa simplex 1C, Weber-Cockayne type; epidermolysis bullosa simplex localized type; epidermolysis bullosa simplex Weber-Cockayne type
Parent terms: is a autosomal dominant disease; is a epidermolysis bullosa simplex
